# SNU685 ENDOMETRIUM TenPx33

Organism: Homo sapiens
Source: Enrichr library CCLE Proteomics 2020
Set type: proteins with high abundance in a cell line or tissue by mass spectrometry
Resource: https://portals.broadinstitute.org/ccle

Genes (380):
LIMS1, RTL1, YARS2, ZDHHC16, FLNC, FBH1, USP9X, E2F6, DENND5B, DCTN3, POLK, DIP2C, FEZ1, DCTN2, PITRM1, PDSS1, SLIT3, ZCCHC14, EBF1, SYAP1, GPAT3, CLMP, DSE, KCNK1, SEC14L1,
ENOX1, MYT1L, SEC14L2, NUMBL, RGL3, PHACTR2, PARG, ZNF521, ITGA11, PCDH20, RCN1, DHX33, VCF1, RPAP1, IFT81, PLCXD1, SUPT3H, DDX11, JAM3, PCDHGB1, PLA2G12B, CAMKK2, HOXA11, TSFM, DNMBP,
HOXC4, COL6A6, FILIP1L, LAMB1, SAMD11, DET1, SEMA4F, FBXO4, CTPS2, ZC3H12C, KRAS, TMEM109, N4BP2L1, LOXL3, EVI5, PBX1, CREB3L1, EPHA5, SMYD2, MAPKAPK5, ELP5, CGB2, BCLAF3, ST8SIA4, THBD,
TSPYL5, PAK1IP1, NTPCR, ABT1, NUDT2, RTBDN, RBM11, FKBP9, CDC42EP4, EIF2AK4, PPP1R12A, PACS1, SH2D4A, TRAK2, PDGFRA, SLC8A1, COLEC12, PAWR, VNN1, LIFR, PRIMPOL, NET1, WLS, CACNA2D1, RIN1,
TTC14, TMEM200A, RAB3IL1, MYOC, MXRA5, RPAP2, HRAS, PARD3, TMPRSS11E, MIPOL1, NOL4L, MINDY3, AFMID, DTX3, CD248, KIAA1549L, STEAP2, SPANXA1, POU4F1, PBX3, GTPBP6, MTAP, CLDN11, LRRC15, SARAF,
ZRANB3, ZFPM2, ZCCHC9, MMP2, SMOC2, RYR1, ANKRD50, PGM3, NPTX2, ODC1, TMEM164, ALKBH8, PPP1R3G, PIK3R6, SEC61A2, PARVB, ETAA1, CCDC59, COL3A1, IL17RA, GREM1, SPIN3, SPOCK1, TRIP13, NEK1,
FBLN2, PRKX, C11orf68, TXNDC5, UTP25, MAGED4, SBF2, UNKL, UCHL1, RPL27A, BMERB1, COL12A1, COL6A3, OLFML2B, SEPTIN11, CPNE5, TRIO, NRAS, SH3GLB1, HSPA14, DNAJC21, ACLY, HDAC8, APPL2, MBD6,
PNMA8A, DLX6, OTULINL, CFI, CLCN6, TMTC2, ADISSP, ALDH18A1, GAP43, CSRP2, TXLNG, IL13RA1, ZCCHC4, SSB, CDKN2A, DNM1L, ZAP70, RESF1, ZNF697, PRSS12, NT5DC2, LAMP5, PCOLCE, FAP, TPST1,
PSMG4, ATP8B2, DDX12P, DPYD, IRS1, HEMK1, TCEA3, SNAP47, ANKRD36C, RTL8A, ZFYVE27, ETFRF1, DCDC1, HOXA10, SRSF12, NFE2L1, CMTR2, ILDR2, DLX1, FAM135A, PAPPA, EMILIN1, CDK4, MMP9, EPHB6,
AS3MT, SLC4A4, RPS6KB1, C1orf198, FZR1, CERCAM, ZNF395, SEMA3C, BCCIP, HAPLN1, MANBAL, BICD1, RASSF3, DLC1, TULP3, PDGFRB, CCDC15, SSX5, XIAP, COL1A2, VCAM1, BIN1, CFP, SNAP91, EPHA3,
CRB2, TCL1A, VSIG10L, SLC6A15, AMZ2, FKBP4, ARMCX4, TSHZ2, CYTL1, ZBED6, RSU1, GSPT2, PUS7, METTL1, FGD1, PTX3, SHROOM2, NR1H2, GPX8, GYPA, COL1A1, PGRMC1, LAMC1, GOLPH3, MFAP5,
FBXO21, FAR2, PEG10, AMN1, SERPINF1, TMEM119, RPGR, DALRD3, SGMS2, HDLBP, HSPB7, ADGRA3, PKN2, COL16A1, RBIS, F2R, SMS, STC1, MAGEB2, ADAMTS15, EYA1, CCNH, ZNF667, CASP6, TGFBI,
RBP1, SYTL5, MXRA8, ANOS1, SULF2, MMP13, SYT1, STXBP4, CDK16, SH3D19, TRIL, ZNF738, FBN1, IGF2, LRRC17, PAPLN, ZNF239, HEATR6, USP36, SPANXC, MARS1, PIP4K2C, PAPPA2, COL5A1, ASXL1,
BBS1, VKORC1L1, HSPB6, C2, CALHM5, EIF5, MMP10, ENTPD6, RELA, PRRX1, GPR161, DLX3, MAPRE1, HS2ST1, DENND5A, ARX, KLHL7, LTBP2, FAM234B, PCSK1, RFESD, LYAR, MEFV, DYNC2LI1, PARVA,
SERPINB13, VEGFC, KIN, METTL2A, NME1, SERF1A, ELL2, P3H4, ARRDC3, GAL3ST2, ATAT1, CNKSR3, HMGA2, MAGED1, FAM114A1, ZC4H2, ANAPC7, SIPA1L2, EHD4, PRPS2, NOTUM, ZBTB47, SENP5, MLF1, CKAP4,
OGN, ADAM12, AIDA, NME7, XRN1
